microRNA set: Timp3
Species: Mus musculus
Database: miEAA, miRTarBase mature

microRNAs (14):
mmu-miR-21a-5p, mmu-miR-149-5p, mmu-miR-344d-3p, mmu-miR-30c-5p, mmu-miR-181a-5p, mmu-miR-344e-3p, mmu-miR-217-5p, mmu-miR-221-3p, mmu-miR-30a-5p, mmu-miR-206-3p, mmu-miR-181b-5p, mmu-miR-124-3p, mmu-miR-410-3p, mmu-miR-7b-5p
